# spermatogenic failure 34

Organism: Mus musculus
Source: Alliance of Genome Resources disease annotations
Evidence codes: IEA electronic annotation

A spermatogenic failure characterized by multiple morphologic abnormalities of the flagella, resulting in immotile spermatozoa and infertility that has material basis in homozygous or compound heterozygous mutation in the FSIP2 gene on chromosome 2q32.1.

Associated genes (1):
- Fsip2 (fibrous sheath-interacting protein 2): implicated via orthology, IEA based on FSIP2 (Hsa)

Identifier: DOID:0111911
Synonyms: SPGF34
Parent terms: is a autosomal recessive disease; is a spermatogenic failure
